Disease: iritis
Species: Homo sapiens
Database: Rat Genome Database disease ontology annotations
Description: Inflammation of the iris characterized by circumcorneal injection, aqueous flare, keratotic precipitates, and constricted and sluggish pupil along with discoloration of the iris.
Identifier: DOID:1406
Synonyms: Iritides
Parent terms: is a anterior uveitis; is a iris disease
Evidence codes: IAGP association of genotype and phenotype

Genes annotated directly (1):
- NLRP3 (NLR family pyrin domain containing 3): IAGP from ClinVar PMID:11992256
